Set: DUF1605
Species: Homo sapiens
Database: Enrichr library Pfam InterPro Domains
Set type: genes whose proteins contain a domain or belong to a family
Resource: ftp://ftp.ebi.ac.uk/pub/databases/interpro/

Genes (16):
DHX15, DHX16, DHX29, DHX30, DHX32, DHX33, DHX35, DHX37, DHX38, DHX40, DHX57, DHX8, DHX9, DQX1, IPR011709, YTHDC2
